# L-aspartate transmembrane transporter activity (GO:0015183)

Organism: Mus musculus
Source: miEAA, GO Annotations indirect mature

microRNAs (28):
mmu-let-7b-5p, mmu-miR-133a-3p, mmu-miR-136-5p, mmu-miR-149-5p, mmu-miR-15a-5p, mmu-miR-17-5p, mmu-miR-184-3p, mmu-miR-1a-3p, mmu-miR-210-3p, mmu-miR-24-3p, mmu-miR-26a-5p, mmu-miR-297a-5p, mmu-miR-30e-5p, mmu-miR-340-5p, mmu-miR-466d-5p, mmu-miR-466f, mmu-miR-466h-5p, mmu-miR-466i-5p, mmu-miR-466j, mmu-miR-466k, mmu-miR-466l-5p, mmu-miR-466m-5p, mmu-miR-466n-5p, mmu-miR-541-5p, mmu-miR-669m-5p,
mmu-miR-696, mmu-miR-709, mmu-miR-9-5p
